Organism: Rattus norvegicus
Source: Rat Genome Database disease ontology annotations
Evidence codes: ISO sequence orthology

Genes annotated directly (5):
- Cbl (Cbl proto-oncogene): ISO from ClinVar
- Erf (Ets2 repressor factor): ISO from ClinVar PMID:23354439
- Ptpn11 (protein tyrosine phosphatase, non-receptor type 11): ISO PMID:15996221
- Sos1 (SOS Ras/Rac guanine nucleotide exchange factor 1): ISO from ClinVar PMID:10675333
- Ywhaz (tyrosine 3-monooxygenase/tryptophan 5-monooxygenase activation protein, zeta): ISO from ClinVar PMID:25741868

Further genes annotated to more specific terms (2):
Ppp1cb, Shoc2

Disease: Noonan Like Syndrome
Identifier: DOID:9003091
Synonyms: NOONAN-LIKE DISORDER; Noonan-like syndrome disorder; Noonan-related syndrome
Parent terms: is a Noonan syndrome; is a Giant Cell Granuloma
Child terms with annotated genes: Noonan syndrome-like disorder with loose anagen hair (2); Noonan Syndrome-Like Disorder with or without Juvenile Myelomonocytic Leukemia (2)
